endoplasmic reticulum exit site
Homo sapiens, Harmonizome dataset GO Cellular Component Annotations

An endoplasmic reticulum part at which COPII-coated vesicles are produced. (Gene Ontology, GO_0070971)

Link: http://amigo.geneontology.org/amigo/term/GO:0070971
Set type: cellular component
Association: gene-cellular component associations from curated gene annotations
Measurement: association by literature curation

Genes (10):
MIA2, MPPE1, PDCD6, PDCD6IP, SEC23IP, SEC31A, TMED5, VAPA, VAPB, YIPF5
